carpal tunnel syndrome 1
Danio rerio, Alliance of Genome Resources disease annotations

A carpal tunnel syndrome that has material basis in heterozygous mutation in the TTR gene on chromosome 18q12.1.

Identifier: DOID:0070466
Synonyms: CTS1
Parent terms: is a autosomal dominant disease; is a carpal tunnel syndrome
Evidence codes: IEA electronic annotation

Associated genes (1):
- ttr (transthyretin (prealbumin, amyloidosis type I)): implicated via orthology, IEA based on TTR (Hsa)
